GO term: somatotropin secreting cell development
Species: Mus musculus
Database: Gene Ontology annotations
Description: The process whose specific outcome is the progression of a somatotropin secreting cell over time, from its formation to the mature structure. A somatotropin secreting cell is an acidophilic cell of the anterior pituitary that produces growth hormone, somatotropin.
Identifier: GO:0060133
Synonyms: growth hormone secreting cell development; somatotrophin secreting cell development; somatotropic cell development
Parent terms: is a cell development; part of somatotropin secreting cell differentiation
Aspect: biological process
Evidence codes: IMP mutant phenotype

Genes annotated directly (2):
- Pou1f1 (POU domain, class 1, transcription factor 1): acts upstream of or within, IMP (occurs in adenohypophysis; results in development of somatotropin secreting cell) PMID:17015435
- Ghrhr (growth hormone releasing hormone receptor): acts upstream of or within, IMP (occurs in adenohypophysis pars anterior; results in development of somatotropin secreting cell) PMID:6116352; IMP (occurs in adenohypophysis pars anterior; results in development of somatotropin secreting cell) PMID:6194978
